induction of negative chemotaxis
Rattus norvegicus, Gene Ontology annotations

Any process that initiates the directed movement of a motile cell or organism towards a lower concentration in a concentration gradient of a specific chemical.

Identifier: GO:0050929
Parent terms: is a positive regulation of negative chemotaxis
Aspect: biological process
Evidence codes: ISO sequence orthology

Genes annotated directly (1):
- Slit2 (slit guidance ligand 2): involved in, ISO
